Relations of Homo sapiens ING3 in curated interaction databases, through Pathway Commons

ING3 interacts with ACTB (HPRD) [PMID 12963728, 14966270]; ACTC1 (BioGRID) [PMID 30890647]; ACTL6A (IntAct/BioGRID/HPRD) [PMID 12963728, 14966270, 15647280, 16230350, 16387653]; ACTR5 (HPRD) [PMID 16230350]; ACTR6 (IntAct/HPRD) [PMID 15647280, 16230350, 24463511]; ACTR8 (HPRD) [PMID 16230350]; ANP32E (IntAct) [PMID 24463511]; APP (BioGRID) [PMID 21832049]; BAZ1B (IntAct/BioGRID) [PMID 26496610]; BEX5 (IntAct/BioGRID) [PMID 32296183]; BRD8 (IntAct/BioGRID/HPRD) [PMID 12963728, 14966270, 15647280, 16230350, 16387653, 24463511 and 2 more]; BRPF3 (BioGRID) [PMID 31753913]; CDC5L (IntAct) [PMID 31413325]; CSNK2B (BioGRID) [PMID 35271311]; CUL1 (BioGRID) [PMID 19935701]; DMAC2L (IntAct/BioGRID) [PMID 26496610]; DMAP1 (IntAct/BioGRID/HPRD) [PMID 12963728, 14966270, 15647280, 16230350, 16387653, 20946988 and 3 more]; DNAJB5 (IntAct/BioGRID) [PMID 26496610]; ELAVL1 (BioGRID) [PMID 19322201]; EP400 (IntAct/BioGRID/HPRD) [PMID 12963728, 14966270, 15647280, 16230350, 24463511, 26496610 and 1 more]; EPC1 (IntAct/BioGRID/HPRD) [PMID 12963728, 14966270, 15647280, 16230350, 16387653, 24463511 and 3 more]; EPC2 (IntAct/BioGRID/HPRD) [PMID 14966270, 15647280, 16387653, 24463511, 26496610, 33961781]; ESR1 (IntAct/BioGRID) [PMID 31527615]; FBXO25 (BioGRID) [PMID 23940030]; FHL2 (BioGRID) [PMID 33961781].
ING3 interacts with FOXR1 (IntAct/BioGRID) [PMID 25609649, 26186194, 28514442, 33961781]; FOXR2 (IntAct/BioGRID) [PMID 26186194, 28514442, 33961781]; H2AZ1 (IntAct/BioGRID) [PMID 22467210, 24463511, 28242625, 33961781, 35271311]; H2BC1 (IntAct/BioGRID) [PMID 26186194, 28514442, 33961781]; H2BC10 (IntAct/BioGRID) [PMID 24463511, 33961781]; H2BC26 (BioGRID) [PMID 33961781]; H2BC4 (IntAct/BioGRID) [PMID 24463511, 33961781]; H2BC6 (IntAct/BioGRID) [PMID 24463511, 33961781]; H2BC7 (IntAct/BioGRID) [PMID 24463511, 33961781]; H2BC8 (IntAct/BioGRID) [PMID 24463511, 33961781]; H4C1 (BioGRID) [PMID 30804502]; H4C11 (BioGRID) [PMID 30804502]; H4C12 (BioGRID) [PMID 30804502]; H4C13 (BioGRID) [PMID 30804502]; H4C14 (BioGRID) [PMID 30804502]; H4C15 (BioGRID) [PMID 30804502]; H4C16 (BioGRID) [PMID 30804502]; H4C2 (BioGRID) [PMID 30804502]; H4C3 (BioGRID) [PMID 30804502]; H4C4 (BioGRID) [PMID 30804502]; H4C5 (BioGRID) [PMID 30804502]; H4C6 (BioGRID) [PMID 30804502]; H4C8 (BioGRID) [PMID 30804502]; H4C9 (BioGRID) [PMID 30804502]; HNF1B (IntAct/BioGRID) [PMID 35140242].
ING3 interacts with HNF4A (BIND/IntAct/BioGRID) [PMID 14988562, 35140242]; HSPA1A (HPRD) [PMID 12963728]; HSPA1B (HPRD) [PMID 12963728]; HSPA5 (IntAct/BioGRID) [PMID 26496610]; ING1 (BioGRID) [PMID 33961781]; INO80B (HPRD) [PMID 16230350]; INO80C (HPRD) [PMID 16230350]; INO80E (HPRD) [PMID 16230350]; IPO9 (IntAct) [PMID 24463511]; JADE2 (IntAct/BioGRID) [PMID 26186194, 26496610, 28514442, 33961781]; JADE3 (IntAct/BioGRID) [PMID 26496610]; JAZF1 (IntAct/BioGRID) [PMID 33961781, 35016035]; KAT5 (IntAct/BioGRID/HPRD) [PMID 12963728, 14966270, 15647280, 16230350, 16387653, 20946988 and 7 more]; KAT7 (IntAct/BioGRID) [PMID 26496610, 27270040]; KDM5C (BioGRID) [PMID 33961781]; KLF15 (IntAct/BioGRID) [PMID 35140242]; KLF16 (IntAct/BioGRID) [PMID 35140242]; KLF6 (IntAct/BioGRID) [PMID 35140242]; KLF8 (IntAct/BioGRID) [PMID 35140242]; KPNA1 (BioGRID) [PMID 33961781]; MAX (BioGRID) [PMID 29028833, 33961781]; MBTD1 (IntAct/BioGRID) [PMID 27153538, 35705031]; MEAF6 (IntAct/BioGRID/HPRD) [PMID 12963728, 14966270, 15647280, 16230350, 16387653, 26496610 and 2 more]; MORF4L1 (IntAct/BioGRID/HPRD) [PMID 12963728, 14966270, 15647280, 16230350, 16387653, 24463511 and 3 more]; MORF4L2 (IntAct/BioGRID/HPRD) [PMID 12963728, 15647280, 16230350, 24463511, 28514442, 33961781].
ING3 interacts with MRGBP (IntAct/BioGRID/HPRD) [PMID 12963728, 15647280, 16230350, 24463511, 26496610, 28514442 and 1 more]; MYC (IntAct/BioGRID) [PMID 30415952, 35140242]; MYCL (IntAct/BioGRID) [PMID 28514442, 33961781]; NFIX (IntAct/BioGRID) [PMID 35140242]; NFRKB (HPRD) [PMID 16230350]; NKAP (IntAct/BioGRID) [PMID 26496610]; NR1H2 (BIND/BioGRID/HPRD) [PMID 15604093]; NR1H3 (BIND/BioGRID/HPRD) [PMID 15604093]; PLAC1 (IntAct/BioGRID) [PMID 26186194, 28514442, 33961781]; PLD1 (IntAct/BioGRID) [PMID 26496610]; PRKDC (IntAct) [PMID 24463511]; RAMP2 (HPRD) [PMID 16230350]; RBX1 (BioGRID) [PMID 19935701]; RNF4 (BioGRID) [PMID 29180619]; RSRC1 (IntAct/BioGRID) [PMID 26496610]; RUVBL1 (IntAct/BioGRID/HPRD) [PMID 12963728, 14966270, 15647280, 16230350, 16387653, 24463511 and 4 more]; RUVBL2 (IntAct/BioGRID/HPRD) [PMID 12963728, 14966270, 15647280, 16230350, 16387653, 24463511 and 4 more]; S100A6 (BioGRID) [PMID 33961781]; SIVA1 (IntAct/BioGRID) [PMID 32296183]; SKP2 (BioGRID) [PMID 19935701]; SLX4 (BioGRID) [PMID 37071664]; SLX9 (BioGRID) [PMID 33961781]; SNRPA1 (IntAct/BioGRID) [PMID 26496610]; SRCAP (IntAct/HPRD) [PMID 15647280, 16230350, 24463511]; SSRP1 (IntAct) [PMID 24463511].
ING3 interacts with SUPT16H (IntAct) [PMID 24463511]; TBX5 (BioGRID) [PMID 35182466]; TEX11 (IntAct/BioGRID) [PMID 25416956, 32296183]; TFIP11 (IntAct/BioGRID) [PMID 26496610]; TRIM54 (IntAct/BioGRID) [PMID 25416956]; TROAP (HPRD) [PMID 16230350]; TRRAP (IntAct/BioGRID/HPRD) [PMID 12963728, 14966270, 15647280, 16230350, 16387653, 24463511 and 2 more]; UBE2S (BioGRID) [PMID 33961781]; USHBP1 (IntAct/BioGRID) [PMID 25416956]; VPS72 (IntAct/BioGRID/HPRD) [PMID 15647280, 16230350, 24463511, 26496610]; XRCC5 (IntAct) [PMID 24463511]; YEATS4 (IntAct/BioGRID/HPRD) [PMID 12963728, 14966270, 15647280, 16230350, 16387653, 24463511 and 4 more]; YIF1A (HPRD) [PMID 12963728]; ZCCHC17 (IntAct/BioGRID) [PMID 26496610]; ZNHIT1 (IntAct/HPRD) [PMID 15647280, 16230350, 24463511].
ING3 is in a complex with ACTB (IntAct) [PMID 12963728, 14681455, 14966270, 15647280, 27153538]; ACTL6A (IntAct/CORUM) [PMID 12963728, 14681455, 14966270, 15647280, 16387653, 27153538]; BRD8 (IntAct/CORUM) [PMID 12963728, 14681455, 14966270, 15647280, 16387653, 27153538]; DMAP1 (IntAct/CORUM) [PMID 12963728, 14681455, 14966270, 15647280, 16387653, 27153538]; EP400 (IntAct/CORUM) [PMID 12963728, 14681455, 14966270, 15647280, 16387653, 27153538]; EPC1 (IntAct/CORUM) [PMID 12963728, 14681455, 14966270, 15647280, 16387653, 27153538]; EPC2 (IntAct/CORUM) [PMID 12963728, 14681455, 14966270, 15647280, 16387653, 27153538]; KAT5 (IntAct/CORUM) [PMID 12963728, 14681455, 14966270, 15647280, 16387653, 27153538]; MBTD1 (IntAct) [PMID 12963728, 14681455, 14966270, 15647280, 27153538]; MEAF6 (IntAct/CORUM) [PMID 12963728, 14681455, 14966270, 15647280, 16387653, 27153538]; MORF4L1 (IntAct/CORUM) [PMID 12963728, 14681455, 14966270, 15647280, 16387653, 27153538]; MORF4L2 (IntAct/CORUM) [PMID 12963728, 14681455, 14966270, 15647280, 27153538]; MRGBP (IntAct/CORUM) [PMID 12963728, 14681455, 14966270, 15647280, 27153538]; RUVBL1 (IntAct/CORUM) [PMID 12963728, 14681455, 14966270, 15647280, 16387653, 27153538]; RUVBL2 (IntAct/CORUM) [PMID 12963728, 14681455, 14966270, 15647280, 16387653, 27153538]; TRRAP (IntAct/CORUM) [PMID 12963728, 14681455, 14966270, 15647280, 16387653, 27153538]; VPS72 (IntAct/CORUM) [PMID 12963728, 14681455, 14966270, 15647280, 27153538]; YEATS4 (IntAct/CORUM) [PMID 12963728, 14681455, 14966270, 15647280, 16387653, 27153538].